Organism: Homo sapiens
Source: miEAA, GO Annotations indirect mature

microRNAs (33):
hsa-miR-16-5p hsa-miR-6864-5p hsa-miR-99a-5p hsa-miR-185-5p hsa-miR-4424 hsa-miR-609 hsa-miR-7151-5p hsa-miR-653-5p hsa-miR-4762-3p hsa-miR-3606-3p hsa-miR-193b-3p hsa-miR-126-5p hsa-miR-513a-3p hsa-miR-93-3p hsa-miR-3152-3p hsa-miR-7515 hsa-miR-335-5p hsa-miR-3161 hsa-miR-3646 hsa-miR-1226-3p hsa-miR-4738-3p hsa-miR-1283 hsa-miR-187-5p hsa-miR-4477a hsa-miR-4694-5p
hsa-miR-23a-3p hsa-miR-513c-3p hsa-miR-885-5p hsa-miR-7-5p hsa-miR-580-3p hsa-miR-4790-3p hsa-miR-3179 hsa-miR-1257

microRNA set: glutamate biosynthetic process (GO:0006537)
